normal growth on valinomycin
Schizosaccharomyces pombe, PomBase single-locus phenotype annotations

A phenotype in which vegetative cell population growth is normal (i.e. indistinguishable from wild type) in a medium containing valinomycin.

Identifier: FYPO:0003707
Synonyms: normal cell population growth in presence of valinomycin; normal cell population growth on valinomycin; normal vegetative cell population growth on valinomycin
Parent terms: is a normal vegetative cell population growth

Genes whose perturbation gives this phenotype (1):
- hos2 (class 1 histone deacetylase Hos2): hos2delta (deletion, cell growth assay) PMID:9781677
